# single-stranded 3'-5' DNA helicase activity (GO:1990518)

Organism: Mus musculus
Source: miEAA, GO Annotations indirect mature

microRNAs (3):
- mmu-miR-297a-5p
- mmu-miR-3099-3p
- mmu-miR-681
